# MEKK1/MAP3K1

Organism: Homo sapiens
Source: PTMsigDB
Category: kinase substrate sites curated by PhosphoSitePlus

Substrates and sites (4):
- MAFA (MAF bZIP transcription factor A): S14; S65
- FADD (Fas associated via death domain): S194
- MAP2K7 (mitogen-activated protein kinase kinase 7): T275; S271
- NOTCH1 (notch receptor 1): T2511
